tRNA pseudouridine(38-40) synthase activity
Drosophila melanogaster, Gene Ontology annotations

Catalysis of the reaction: uridine(38/39/40) in tRNA = pseudouridine(38/39/40) in tRNA. Modifies uridine(38), uridine(39) and/or uridine(40) in tRNA.

Identifier: GO:0160147
Synonyms: PSUI activity; tRNA pseudouridylate synthase
Parent terms: is a tRNA pseudouridine synthase activity
Aspect: molecular function
Evidence codes: IEA electronic annotation

Genes annotated directly (2):
- CG34140 (uncharacterized protein): enables, IEA
- Pus1 (Pseudouridine synthase 1): enables, IEA
